Organism: Danio rerio
Source: Gene Ontology annotations
Aspect: biological process
Evidence codes: IMP mutant phenotype

Genes annotated directly (1):
- cyp26b1 (cytochrome P450 family 26 subfamily B member 1): acts upstream of or within, IMP PMID:22019272

GO term: coronal suture morphogenesis
The process in which the coronal suture is generated and organized.
Identifier: GO:0060365
Parent terms: is a cranial suture morphogenesis
